microRNA set: GLE1
Species: Homo sapiens
Database: miEAA, NPInter mature

microRNAs (33):
hsa-miR-1322, hsa-miR-17-3p, hsa-miR-20b-3p, hsa-miR-21-3p, hsa-miR-216b-5p, hsa-miR-29a-3p, hsa-miR-3123, hsa-miR-3167, hsa-miR-326, hsa-miR-329-3p, hsa-miR-330-3p, hsa-miR-340-3p, hsa-miR-362-3p, hsa-miR-370-3p, hsa-miR-374b-3p, hsa-miR-409-3p, hsa-miR-4264, hsa-miR-4311, hsa-miR-4320, hsa-miR-4323, hsa-miR-455-3p, hsa-miR-490-3p, hsa-miR-518c-3p, hsa-miR-520d-3p, hsa-miR-524-3p,
hsa-miR-548m, hsa-miR-588, hsa-miR-590-3p, hsa-miR-641, hsa-miR-644a, hsa-miR-7-1-3p, hsa-miR-7-2-3p, hsa-miR-876-3p
